Set: 18974375-TableS5a
Species: Homo sapiens
Database: Harmonizome dataset GeneSigDB Published Gene Signatures
Study: PMID:18974375
Link: http://genesigdb.org/genesigdb/signaturedetail.jsp?signatureId=18974375-TableS5a
Set type: PubMedID
Association: gene-PubMedID associations by PubMedID of publication reporting gene signature
Measurement: association by data aggregation

Genes (169):
ABCB4 ABCB8 ABHD6 ABI3 ADAMTS6 ALOX5 ANGPTL6 ANKRD10 APEX2 ARHGAP24 ARHGAP5 ARHGAP9 ARID1B ASB16-AS1 AUTS2 BANK1 BBS4 BCL11A BEND5 BIN1 BLK C12orf76 CAMK2G CAPZA1 CCDC102A
CCDC50 CCR6 CD1C CD1D CD24P4 CD37 CD70 CELSR1 CERS4 CHD7 CLLU1 CNR1 COL4A3 CSE1L CXCR4 CYP2U1 DDAH2 DDX51 DENND11 DEPDC5 DEXI DMRTC1 EFCAB13 FADS3 FBXO16
FCRL2 FCRL3 FLI1 FMNL3 FOXE1 FUBP1 GALT GGA2 GRAP HDAC6 HEATR6 IGHM IGHV5-78 IL9R INKA1 INPP5D IPCEF1 JADE2 JAM3 KCNH3 KLHL20 KYAT1 LFNG LRWD1 LTB
LTBP4 LY86 LYL1 LYN MALT1 MAP3K1 MAP4K2 MARCKS MAST4 MGAT5 MIR101-1 MIR142 MMP11 MRNIP MTAP MYEF2 NAPSB NCR3 NFKBID NIBAN3 NIPSNAP3B PARVG PAWR PAX5 PHB1
PHRF1 PIAS4 PKIG PLD4 PLEC PLEKHM1 PMS2P9 PSD4 PWWP2B QRSL1 RAB9B RASGRP2 RASSF3 REL RILPL2 RIPOR1 RIPOR2 RRAS2 RRP12 RTN4IP1 RUBCNL SAR1A SAV1 SCAF4 SELENOH
SEMA7A SESN3 SH2D3C SHISAL2A SIGLEC10 SINHCAF SIPA1 SKIL SLC14A1 SLC27A6 SLC35G6 SMARCB1 SNN SP110 SP140 SP140L SPIB STAT6 STRBP STX7 SWAP70 TLR10 TLR6 TMEM154 TMEM273
TMEM86B TNFRSF10A TNFSF9 TRAF3IP2 TRAF4 TRAF5 TSPAN33 TTN UBE2I UTY VPREB3 ZNF286A ZNF542P ZNF587 ZNF589 ZNF607 ZNF75A ZNF81 ZSCAN18
